Organism: Sus scrofa
Source: Gene Ontology annotations
Aspect: molecular function
Evidence codes: IEA electronic annotation

Genes annotated directly (1):
- PDE3A (phosphodiesterase 3A): enables, IEA

GO term: estrogen binding
Binding to an estrogen.
Identifier: GO:0099130
Parent terms: is a hormone binding
